microRNA set: Zfp760
Species: Mus musculus
Database: miEAA, miRTarBase mature

microRNAs (6):
- mmu-miR-1942
- mmu-miR-376c-3p
- mmu-miR-425-5p
- mmu-miR-466b-3p
- mmu-miR-466c-3p
- mmu-miR-466p-3p
